Organism: Mus musculus
Source: MSigDB 2026.2.Mm, Mammalian Phenotype Ontology

Members (10):
Trem2, Npr3, Klf3, Tgfb1, Scnn1b, Agtrap, Clcnkb, Nr3c2, Blm, Aip

Gene set: MP_ABNORMAL_BLOOD_VOLUME
any anomaly in the amount of space occupied by the blood in the vessels
Exact source: MP:0001599
